GO term: protein localization to mitochondrion
Species: Canis lupus familiaris
Database: Gene Ontology annotations
Description: A process in which a protein is transported to, or maintained in, a location within the mitochondrion.
Identifier: GO:0070585
Synonyms: protein localisation in mitochondrion; protein localization in mitochondrion
Parent terms: is a protein localization to organelle
Child terms with annotated genes: protein import into mitochondrial matrix (25); protein insertion into mitochondrial membrane (9); maintenance of protein location in mitochondrion (4); alpha helical protein insertion into mitochondrial outer membrane (1)
Aspect: biological process
Evidence codes: IBA biological aspect of ancestor; IEA electronic annotation

Genes annotated directly (2):
- DNAJA1 (DnaJ heat shock protein family (Hsp40) member A1): involved in, IBA; IEA
- RNF186 (ring finger protein 186): involved in, IBA; IEA

Genes annotated directly: involved in, IEA (21):
- AIP (aryl hydrocarbon receptor interacting protein)
- BCAP31 (B cell receptor associated protein 31)
- DDIT3 (DNA damage inducible transcript 3)
- FBXO7 (F-box protein 7)
- FKBP8 (FKBP prolyl isomerase 8)
- HK1 (hexokinase 1)
- HK2 (hexokinase 2)
- IMMP2L (inner mitochondrial membrane peptidase subunit 2)
- ISG15 (ISG15 ubiquitin like modifier)
- LOC102153893 (RING finger protein 224-like)
- MARCHF5 (membrane associated ring-CH-type finger 5)
- MAVS (mitochondrial antiviral signaling protein)
- MTCH2 (mitochondrial carrier 2)
- PIN1 (peptidylprolyl cis/trans isomerase, NIMA-interacting 1)
- PINK1 (PTEN induced kinase 1)
- PRKN (parkin RBR E3 ubiquitin protein ligase)
- RALA (RAS like proto-oncogene A)
- SARM1 (sterile alpha and TIR motif containing 1)
- TOMM20 (translocase of outer mitochondrial membrane 20)
- TOMM40 (translocase of outer mitochondrial membrane 40)
- TSPO (translocator protein)

Genes annotated directly: involved in, IBA (4):
PMPCA, PMPCB, TOMM34, UQCRC1

Further genes annotated to more specific terms (30):
A0A8I3MH63, A0A8I3P345, A0A8I3S5W1, A0A8I3SCM9, BCS1L, COX18, DNAJC15, DNAJC19, DNLZ, GRPEL1, HSP90AA1, LOC100855486, LOC102152446, MAIP1, MTX1, MTX3, OXA1L, ROMO1, SAMM50, TIMM17A, TIMM21, TIMM23, TIMM44, TIMM50, TMEM126A,
TOMM20L, TOMM22, TOMM40L, TOMM7, TOMM70
